positive regulation of fibroblast apoptotic process
Canis lupus familiaris, Gene Ontology annotations

Any process that activates or increases the frequency, rate or extent of fibroblast apoptotic process.

Identifier: GO:2000271
Parent terms: is a positive regulation of apoptotic process; is a regulation of fibroblast apoptotic process
Regulates: positively regulates fibroblast apoptotic process
Aspect: biological process
Evidence codes: IBA biological aspect of ancestor; IEA electronic annotation

Genes annotated directly (4):
- TP63 (tumor protein p63): involved in, IEA
- STK17B (serine/threonine kinase 17b): involved in, IBA; IEA
- SFRP1 (secreted frizzled related protein 1): involved in, IEA
- BTG1 (BTG anti-proliferation factor 1): involved in, IEA
